SRF (serum response factor) (part 1 of 4)
Homo sapiens, TFLink, small- and large-scale evidence

Targets (13456):
SCYL1, SAMD15, ITGAL, RAB25, AFF1, NUP153, APOBEC3F, CMC1, FLT4, DONSON, PLAAT4, DERL1, UBE3A, GFOD1, BBS7, PTTG1, SCGB2A2, RPL39, SLC38A10, DISP2, LPCAT3, PDP2, SLC2A6, DOK5, FOXN2,
NPM2, PSMC4, COPZ1, STOML2, PRSS50, PDE4B, DIP2C, FGFBP2, PC, BOD1, NUDT15, PPM1B, PSG11, CEP85, IFFO1, RNF170, SLC16A1, FAT1, RNASEH2A, FARP1, TAF10, BPNT2, TGIF2-RAB5IF, NUP155, TNFRSF18,
MED4, GGA3, CFAP74, NUDCD3, EHBP1L1, RNASEK-C17orf49, SLC25A35, NR4A3, MRTFB, CARD11, KIF26A, GARRE1, DNAJA1, MORC2, TPM3, ZBTB39, REX1BD, DMRTA2, MACROH2A2, ID3, MOG, PCLAF, ST3GAL6, LRGUK, C9orf43,
FAM47E, PLCXD1, RASSF4, RBBP6, TTYH2, B4GALT6, NT5DC2, MCM9, TLN2, TIA1, SSH3, ARC, ARID2, NBPF3, LARP6, KIF12, GPR137C, HOXA6, HLA-F, NAPA, ANKRD13B, UBE2C, SLC9A6, ARFGAP2, ZFYVE27,
HIPK3, GRPEL1, ZNF616, UBE2Q2P16, MLYCD, PUS7L, TMC4, USP28, ZNF333, IL17REL, RLIM, NCKAP1, UBXN11, MSANTD4, PBRM1, STX8, FKBP5, ANKRD18B, MYLK, A2ML1, DOP1B, ZDHHC22, FOXJ3, NUDT5, GGT7,
IL19, ZFAND5, ECHDC1, PLEK2, RCC2, METRN, DDX3X, CD8A, PIDD1, PRUNE1, SLC25A22, GDF3, CCDC107, FAM204A, LMF1, MGA, MAP4K1, NEUROG3, ZNF236, GTF2H3, ZNF493, PRSS36, ARHGAP9, MPPED2, SYNPO2,
SENP6, RARA, PEX11A, NUDT8, ZNF556, BCOR, BMP2, CDK3, CATSPERD, GPC4, CACNB4, ZNF593, ZYG11A, GLYR1, ANAPC2, PPP4C, NLK, ATOSB, KCNK6, TRMT2A, BAZ1B, IPO5, SEC24C, TRPM7, RASGRF1,
ELF2, VPS26B, TMC7, KCNIP2, DHCR24, GPR139, TCF7, CLTC, PAIP2B, C1QTNF1, RTN3, TNFAIP8, RPSA, KIAA0232, RBBP8, PRKRIP1, HOGA1, CYC1, EBF2, RAB13, COPS3, SLC25A1, SLC4A2, PLEKHM3, RPA1,
HMGN1, SMIM12, POLR2B, SLC75A1, RRP7A, MFRP, BIRC2, RPS26, MTX3, UPRT, HSPA1A, ZNF607, CAPN11, HMGN5, NEBL, STXBP2, SPPL2A, EZH2, SUSD1, HLF, NFIC, WNT5B, PDHA1, GGPS1, HOXB9,
MOK, SLC35A5, CFAP95, MAPRE3, RPL35A, SYNE2, ST6GALNAC6, HARS2, DLG4, CST3, CCDC175, GCA, CTSZ, PRRC2B, ZFAND2B, MOSPD2, BRIX1, RAB40A, SHB, PPIH, CHPF, LRWD1, WWC2, LSM1, PDE2A,
ZSCAN18, ZDHHC15, S100A10, BZW1, LRP2, TYMS, FNBP1L, RALGPS1, CCNB3, ARPC5, MICAL3, FTH1, PRR23C, ANKRD20A8P, INTS5, MRPL30, AHCYL1, TKT, AFAP1L1, DHRS1, SAXO2, TNFSF13, METTL6, RNF181, CCL27,
ESRRB, TMEM41A, EIF4H, SGPP2, SPTLC1, SEZ6L2, ACTR8, SPIRE2, RTL3, TGFBI, SLC66A2, B4GALT5, SLC9A1, ADAM23, CDHR1, DGKD, CETN2, C1orf52, CPT1A, ZFP41, HES1, MBD1, SAMM50, ZDHHC19, PSMB5,
ID2, CALCOCO2, SSBP3, GOLGA6A, IGSF8, SNRNP27, SYP, DAB1, PSMG3, NDUFB9, LRP2BP, POLR2J2, COA7, TMEM94, KLHL22, ERAP1, PIAS3, CT45A10, SNPH, EIF4G1, DNAJC9, CLASP2, BFSP1, DCUN1D4, MT-ND5,
TCL1A, RASAL3, TRAM2, PPARG, SEMA6D, PTGER4, TPRA1, YEATS4, ADAT2, COX7A2L, RPS16, LGALS3, ZNF701, AGFG2, TIMM8A, NCOA4, JSRP1, VAT1, PTAR1, LIPE, B4GALT3, ZNF724, FAM114A2, UBE2L5, RNF44,
CCZ1B, RGL3, SSUH2, ZNF763, BNIP3L, TMPRSS2, EEF1AKMT2, KDM4B, FUNDC1, JAK3, FYN, TUBG1, EPB41L2, PIK3R5, ENOX1, WWTR1, NFATC2IP, WNK1, RSAD1, LOXL3, POLR2F, OTUD3, AQP1, SNAPC5, TMEM18,
TCEA1, MAGT1, CEACAM1, TET3, ZSCAN32, MIMS1, KPNA1, GPD2, KRT19, CCNB1, ZKSCAN7, SPATA33, NEU3, ZC2HC1A, GPR137, CYP27B1, ENGASE, IL2RB, LDLRAP1, THOC3, CD247, TLCD4, CLMN, SLC47A2, XPR1,
SYN1, TCF20, AUNIP, SRSF12, TIPE1, MARF1, SUMF2, GFY, UBQLN1, CAMLG, SPRYD7, TSGA10, TPRG1L, SLC17A9, PDS5A, CXCR3, POC1B-GALNT4, ARSA, PSMD9, SYNGR2, PRDM8, GLB1L, SMAGP, NUDCD2, STRN,
ZNF668, MRPS35, ZBTB1, MAK, FUZ, TTC39C, PLPP4, UBE2O, CCNE1, LPAR3, ZNF32, VAMP4, DPY19L4, INTS12, ZNF106, SEPTIN6, SLC25A36, VPS52, RAPGEF6, GPR27, ERCC3, ATG4D, ZNF511, TLCD3A, MRPL13,
TRAV20, DOCK5, MIXL1, MORN1, SAMD4A, WDR17, PRSS56, GMFB, ATP1B3, RASL10A, ZNF45, LRRC10B, PPM1K, RHOT1, EBPL, PTPA, PBXIP1, CARS2, AGFG1, PPHLN1, SPICE1, MTMR3, ZNF704, SKA1, PRLHR,
NDUFS7, TAF4B, MOB3C, TMEM267, CNBP, NPHP4, F12, PACRGL, LRP3, PTPN1, LDLRAD4, TBC1D8, POLR1C, RSPH3, SNX33, BANK1, RANGRF, PLAC8, CHST11, PLEKHM1, MRPS14, MAN1C1, ITGA8, ENPP2, ACOT2,
YWHAG, TIRAP, CECR2, LPP, CNP, EXOSC5, UBE4B, COMMD5, PHLPP1, HUS1, PRKCE, SLC30A2, GSKIP, SLC25A10, ASPH, PCDHA5, RANBP10, IGHMBP2, STX16-NPEPL1, GJB4, CYREN, HCN3, TBX20, PSMA6, MARK1,
N4BP2, TP53BP2, B3GNT4, SDHB, SAXO1, TRPM1, SFT2D1, ERCC5, ELMOD1, SOS2, MTOR, CCT7, ABCA2, KAT2A, NASP, TGFBR1, CALR, SLC39A7, GPX4, ZNF708, SAMD10, ADAMTS10, WIF1, NOC4L, CBLL1,
ZNF525, NF2, TBC1D23, PLEKHO2, KIFAP3, KIF19, CHST10, SYNRG, IGDCC4, FRA10AC1, TRAJ48, IRAG1, WDR89, ZNF177, YARS1, DPYSL3, PRPF40A, GC, SNX11, IL17RD, WDR74, TTYH3, RLIG1, ARMC6, DRAM1,
DGAT2L6, IPO7, ZNF782, ATP8B1, HOMER3, MRPS18A, H2AC7, MORF4L1, NAA30, COG6, FBXL4, UMAD1, LDLR, SLC25A44, LIX1, TRAP1, ELANE, ATXN7L1, ZNF165, MIF4GD, STARD5, GLB1, PRPF38B, ZNF276, KIF9,
SLC19A1, CXCR4, SFT2D2, IGLV3-21, ARHGAP18, WDR13, DALRD3, CFL1, KMT5C, PCDHA6, FAXDC2, ZNF804B, FBXL20, ZNF418, RMND5B, ZSWIM9, GALNT18, ARFRP1, CRHR2, TNFAIP2, CNN2, PRPF3, ZBTB48, GRK6, ADD2,
CPNE4, SLC38A9, ADRA2C, TJAP1, OXA1L, CNKSR1, MT-ND4, KDM3B, TG, C3orf49, C9orf85, TMEM106C, OR7G3, PKHD1, CKS1B, OAF, PHLPP2, LMNB2, KRAS, GMCL1, GTPBP10, ANK2, SH3BGRL, INTS3, SRSF7,
SCX, ITGB3, SERPINE2, PARP2, MIGA1, SNRNP200, ENTPD7, GPANK1, MZF1, CD320, TRIM40, KDSR, PIM3, COG3, CUEDC2, ARRB1, CASP10, BCL2L10, TEX9, GGA2, TUBD1, ABCD4, ZNF66, ZNF408, PNMA1,
TESC, GEMIN8, HSF1, ADD3, ACOT13, PGCKA1, KLF4, SDE2, SAPCD2, ITFG1, SYT7, SPATA2, RSPH6A, PPP2CB, OGDHL, TOR1B, MRPS34, BHLHE41, ERGIC3, C19orf73, PLEKHH1, GTF2F1, CCDC110, DEUP1, KDM6A,
CSPG5, MYRF, MAPK13, RNASEH1, TTK, NIT1, TCIRG1, SPOCD1, TSNAX-DISC1, ANAPC11, XRCC1, TAF11, TCEA2, ECH1, TRIB2, PALMD, GBA2, EIF3B, KIF14, FAM168A, IAH1, IFI30, ASXL2, NDRG4, GCSH,
NKAPD1, GNA11, RGS9BP, RASA1, CBR3, TMEM11, RFC4, RAPGEFL1, CCDC136, ASS1, ATAD1, NAE1, ANKRD27, ZNF536, ZNF394, MPIG6B, DPP4, FBXO42, SNX13, OTUD5, A2M, WDR73, SLC34A2, LMO2, ELAC1,
KIF20B, LRRC8E, RAB4A, TERF2IP, CA10, FGFR1OP2, SLC25A13, ODAD1, MARS2, NCF2, ARF6, LGALS3BP, PIK3IP1, NUP214, DIAPH2, KPTN, SFN, ESYT2, MCRIP1, SLC27A1, DAXX, ITGA11, TBC1D10C, UHRF2, TSPAN2,
CEP15, ATP6V0E1, CTSF, MUL1, CDS2, KIFBP, PSMD7, PRKCB, ANKS1A, GPRC5A, RHBDD3, PHC1, PCDHGB6, IL2RA, AZIN2, CPS1, MICAL1, FCGRT, MYO9A, EMC6, FBXO4, NEK2, CCDC126, TM2D2, HID1,
C2CD2L, ARPC4, RPP14, UBAC2, C5, RAP2B, AP3M1, GOPC, C19orf53, ANKRD46, NEFL, TBX3, DMXL2, ZMYM6, STK36, TMEM98, SLC16A6, ANKK1, TMEM229B, PLK5, STK25, CHCHD7, BLOC1S5-TXNDC5, AMDHD2, ATXN1,
PRR11, GPRASP1, YIPF3, TMEM179, PARVB, ACYP1, TAF13, HNRNPA1, MEAK7, ZNF576, AKR1B1, RNF168, DPM2, CDC42, EEF2, KLHDC2, MAP3K5, MYH11, LDLRAD1, MRPL12, CDKL1, UNC45B, MRPS21, IDUA, VPS53,
RAMAC, UIMC1, GPN1, CEBPB, ADAR, DDX5, TAX1BP3, SGMS2, PLCG1, MEF2C, TMA16, AZIN1, ILF2, SRSF3, TIMM10, SIL1, DUSP11, OR4N5, ANKRD54, TRBV7-9, DOCK11, MICOS13, TCP11L1, CLDN4, TEX19,
COL22A1, TAF5L, KRTAP5-5, TDRD5, ARMC1, TSPAN5, POLR1B, ELL3, PCYT1A, ARID1A, SNX21, ZNRF1, CCDC191, TTC21B, SEMA6A, MMP10, SLC66A3, BAIAP2L1, ATP6V0A2, COMMD8, MLX, ALPK1, ARPC1A, PGRMC2, RHOT2,
AOAH, SLC16A3, RPF1, MLEC, BEND5, SCN4B, COX7C, CDC123, IL1RAP, MAPK4, STK40, FAM234A, PRR3, TMX2, TLX1, NT5DC3, EEF1AKMT4, MNT, ANP32E, PHETA1, THAP9, UPK3BL1, C2CD4B, ASTE1, UTP3,
WDFY1, ATP5MF, APH1A, EPM2AIP1, ARHGEF10L, CIRSR, CYP4A11, ROBO1, TMEM38B, LYPD1, APOLD1, AMIGO3, ABHD10, CSKMT, GPA33, TNFRSF10A, SCARF2, MRPL1, MTREX, EPHA5, RALGAPB, ARAP1, ARHGEF16, P2RY1, AVPR2,
SOX1, NTN1, TMEM8B, SOST, FHDC1, FKBP8, RAB11A, NBPF11, KCTD13, ZBTB45, FBXO36, DIAPH3, IKBKE, ERFE, SFXN4, DLX3, USP25, MARS1, RWDD2A, VRK3, TMEM115, NOD1, GNA13, HELB, PANX1,
DNMT3B, ABRAXAS2, RAPGEF2, ARMC10, GPR39, ZNF224, CDC42EP2, ZNF3, EPOP, TPK1, RSRC1, AURKA, GABBR1, MED22, TM9SF1, SHROOM1, DHX36, LRAT, TCOF1, TMEM272, NOL4L, MAPK8IP3, HAT1, TRPM4, MFSD2A,
ADGRG1, PSCA, POU2AF1, KLRG2, NKRF, CAPN12, USP21, SPATA20, PTRHD1, ERCC1, DPP10, PPARGC1B, CPNE2, DOCK2, DCUN1D3, KLK10, DPEP3, AREL1, SCAF8, BCL7A, VPS37B, AVL9, ITPRID2, USP34, EPS15,
ZNF81, CHAF1A, ADORA2B, ANKEF1, SLC5A3, PABPC4L, XPC, LIAT1, MEF2D, PAM, LATS1, ATP5MC2, MYOCD, IFT25, FAM168B, PLCB3, YIPF2, ERP29, TBX21, ARHGAP8, VPS35L, PHF3, MED17, ZNF320, MRTFA,
HCRTR1, SAV1, IRF2BP2, HEATR1, HIVEP3, PNPLA1, CHAT, GRAMD1A, MAFG, GCNT2, ADGRL3, STAU1, RASEF, INPP4A, PLXDC2, PIF1, RABEP2, NFIB, DCP1A, PTPRD, PPP4R3A, SNX8, RBM5, POR, WDR41,
MYO3A, YES1, ZNF850, BDP1, SEMA3B, CARNMT1, MSRB3, KMT2A, ACCS, LRRK1, TRIM67, SCRIB, OGFOD1, GALE, CRYBA2, TFR2, DBNDD2, ZBTB46, ATP13A4, GPC6, LRRC14, SCOC, WDPCP, IHH, ACAD11,
OS9, COL7A1, BCAS4, COMMD7, ASB8, DENND2D, AURKAIP1, KLHL6, PNCK, NRXN1, THNSL2, RPS23, CMC2, ESCO2, CD55, CDK13, DDX11, NAA15, TP73, PHF14, RANBP1, NPHS2, MRPL28, TECPR2, TFG,
TIMM29, LRSAM1, CBFB, JAKMIP3, ZNF544, GANAB, ANKRD45, PLAAT2, MYL12B, CSGALNACT1, ARHGAP4, C12orf57, RAB32, MCIDAS, GDF6, PARD6B, SHF, IMPG1, NRBP2, TRIM3, SLC38A4, LETM1, TESK1, TRIM68, DCP2,
ANKRD33, STIM1, UNC13D, FEN1, PLEKHB2, RBM4B, CACTIN, RALGAPA1, SLC25A3, ALDH2, REPS1, C18orf54, TTC23L, ENOSF1, ARL8B, CMSS1, FFAR3, MAP3K4, ZNHIT1, COPG2, CXCL2, UQCR11, WASHC2C, FBXL18, TNFRSF21,
EMP3, PEG10, EHD3, CFB, SPRY1, RASL10B, COPRS, SELENBP1, OR10A5, SSBP4, NUDT1, MRC2, WDR47, FADS2, ALG11, LCMT1, VMA22, RSPO1, WFS1, CTBP2, PPM1H, LAMA2, KCTD21, ATL3, IGF1R,
ZNF841, NEFM, EPCAM, C21orf91, PATJ, TRAV26-1, MPZL2, RAI1, PTGIS, IDH1, FAM107A, WDR62, SYT3, LRRC47, CELSR3, SGCZ, FAM43A, COL3A1, CNNM2, TGFBR3L, PRM1, RABGGTB, ATP11C, CALR3, EIF2S3,
FAM199X, CDCA5, CLMP, FOXA1, ZFPM1, SNX16, EFNB2, PEBP4, DDX55, CALM1, NEK8, DCBLD1, FGFRL1, ZMYND19, IFITM10, RTN4RL2, SKIL, CUL2, WDR18, TPST2, MACIR, CAB39, TRMT6, TM4SF18, GNB1,
MAP3K7CL, GPNMB, MYH10, ZSCAN21, HADHB, MGST2, NCBP1, SGSM2, NRTN, GALNT17, RAD21L1, HMCN1, TULP4, SEMA4D, LRRC63, ANKRD39, MIMS2, DNAJC1, IQCH, PMP22, MERTK, GBP6, MAST3, CCDC102A, ZDHHC3,
FAM161A, RNF217, TRADD, LRRC7, USP13, FBXL8, PPIF, AS3MT, DARS2, SKAP2, DDX1, RPLP0, RSRC2, CENPO, OSGIN1, SLC13A5, PSMB7, MTA2, RAP2C, ADAM11, TRIM15, NEK5, PSG2, CHST9, POLD4,
ENKUR, ERCC6, RORC, WAPL, AURKB, TOMM5, NUDT4B, RGS3, GSTA4, BRDT, NAA60, CHST3, PTGER1, GOSR1, UBLCP1, DTYMK, FMO4, GRK4, RHCE, COX4I1, PDGFD, FAM114A1, PACC1, PPM1N, OAT,
HAUS7, PRR12, THRB, LECT2, HPDL, CLK1, KCNJ5, ZCCHC17, SLC44A3, CNGB1, NPY, ATPAF1, TMEM63A, POMT2, DCAF12, ZNF497, OTUD7A, EDN2, MAGEB1, TNNT2, C2CD5, BTF3L4, RUSC2, WHRN, TGFB2,
VEPH1, AIDA, MRPL22, BORCS5, FABP6, SMURF1, ARRB2, STOX1, GCNT1, POLR1D, SETD7, ADGRE1, TMED5, IQGAP1, CD82, RBM15B, ZNF670, MAIP1, INHBA, TIMM21, FBRS, ISY1, NOLC1, RASIP1, RRAS,
PACS2, TNFRSF6B, GATA3, PCBP3, SSBP2, ZMYND11, SLC46A1, H2AC21, FIBCD1, HMCES, PAEP, GPSM2, KBTBD7, TMEM45A, C1orf56, EFHD2, UBE2Z, CARMIL3, AARS2, OGG1, LARP4, PRAG1, PPP4R2, MRPL2, FASTK,
DOCK10, PHLDA1, TSFM, COXFA4L2, USP38, RTL8A, ZNF570, B4GALNT3, SFRP4, RAB23, CTSH, TGOLN2, COX19, MCM8, MCM5, TNNI2, COG2, PWWP3A, C1orf198, TRIM49D1, SEC61G, GRB7, SUGT1, GLE1, CRBN,
NEFH, KRT15, SEMA3D, IFITM5, CCNJ, ZBTB43, EEF1E1-BLOC1S5, OPCML, ASF1A, NUDT18, REEP1, TSEN54, SPECC1, DDX23, NAF1, JDP2, CIBAR2, OCLN, ZNF768, DRC9, ASAP2, INCA1, SHQ1, NF1, SBK2,
GPR18, C1QL1, SH2D5, IFT20, PEX5, ANXA2, CPM, ITGAV, ADAM19, KLRG1, EDRF1, CELSR1, HSDL1, JCAD, MRPL20, MTA1, YTHDF1, APBA2, IFI27L1, MECP2, GPR17, OSTM1, GNAI2, TM9SF2, ZSWIM4,
FRYL, ELN, RNF135, PPM1A, SIAH1, BTBD2, NDUFA10, ST3GAL4, MKNK2, ZNF511-PRAP1, RPL10, ACSF3, RILPL1, NPY5R, C2CD4C, PDZD9, FAM167A, GPR157, ZNF670-ZNF695, AKAP8, OSBPL5, ZNF799, CLVS2, AQP11, C17orf100,
TUBA1C, PRR13, CHML, IL15RA, PTPRJ, CALHM6, SPATA17, LTBP3, IMPA2, RPL9, RAP1GDS1, MC3R, QRFPR, SLC39A11, PNRC1, ZNF687, TNK1, ASAP1, PDHX, SYT9, CRACDL, PPP1R14A, HAAO, PXYLP1, VIRMA,
DNAH9, CARM1, NUTM1, UBE2F-SCLY, SEMA3F, RILPL2, CTNNAL1, ZNF354A, FAM149B1, IPO13, RAET1E, GPC1, TMEM120B, IMPA1, SCO1, SKI, CBLN2, NUP37, OPA1, DIP2C-AS1, AMT, ZNF324B, ATG12, MDFIC, KAT7,
RAN, PKP3, ITGA4, RAD18, DCTN5, GBX2, PHF20L1, PKP1, DPF2, SLC12A7, FSCN1, DOCK4, TTLL9, VPS4A, ANGPT1, ABCG5, PPP1R16A, SEC16A, PNMT, PCDHA10, SPART, CORO2A, SMAD9, CASP2, HSPD1,
MAPK8IP2, NID2, LMCD1, MYLK3, PLA2G7, ARHGAP5, MMP11, CHPF2, DDX31, WBP11, RTP3, MYO7A, TRAV3, PEX14, TMEM70, SOX9, SYCE2, EIF1, AKAP8L, HYDIN, INTS13, MAST2, LINC02694, GFM2, MTFR2,
DPYSL2, TIGD2, CAPN7, DDX24, WNT1, HIGD1A, GSDMB, TSPAN4, PLEKHG4, SEPTIN5, RBM39, DDX52, DRAP1, ARID1B, TDRKH, AMACR, DTX4, PIGU, PSMA7, HEPH, NMRK2, ATP5F1D, PSMD2, KLHL26, PER2,
SLAIN2, STEAP2, TCP11L2, NDUFB3, NRBF2, ALOX12B, PDGFRL, PPP2R2D, STK33, PLXNA2, THSD7B, ITFG2, PIGS, RFESD, SLC67A2, PDS5B, PDGFA, SH3PXD2A, CPNE1, TIMM9, PKN3, KCNK5, ADAMTS7, ETV5, DDHD2,
ARPIN, ITPRIPL2, CEP70, CA2, LRRC59, CDK12, CDKL4, TMOD1, ARL4C, TATDN2, GABBR2, NMT1, ATP9A, PRDM11, CNIH4, EYA2, ENTREP2, MAGI3, PRDM16, EFCAB7, ATCAY, DIO3, HDHD5, TARS1, RAG1,
BACH2, PRDX1, CBX7, ZBTB20, HSD11B1L, ATL1, TSC22D4, EXOSC2, PLK4, RNF207, GOLT1A, AUH, SLC25A14, ALPK2, GOLM1, USP27X, GSTO2, DDX39A, DLGAP1, SCAMP4, UQCC6, CLN5, ZBTB4, RAB37, DDX46,
USP47, CFAP298, S100A4, NAGLU, ZCCHC24, FAM184A, OSER1, KIF22, ARSJ, LHX4, PSME3IP1, SLC2A4, ALG13, FOSL1, MINDY1, ZBTB40, ARHGEF39, OSGEPL1, ARVCF, CDK5RAP3, SUPT16H, MCFD2, PTPRCAP, SLC12A2, PREX1,
TENT4B, YARS2, ECT2, CCDC40, PSMD1, TARS3, PRAC2, CYP39A1, ZNF75D, SLC8A1, CD163, SF3B1, ZAR1L, OLFM1, SLC36A4, PCDHB9, MSRB1, ADAMTS19, RBMS1, COG8, TFDP2, ALG14, UBR7, LOC102724594, KYNU,
TMEM120A, VDR, TRAV40, ADORA2A, SLC4A11, LRRD1, SS18, PLS1, NBPF12, ARHGAP23, RELA, CDH23, ANKRD20A3P, PYGO1, CRIP1, DNAJC16, FGF11, ZBTB12, FXN, EVI5, CMTM3, R3HDM2, NUS1, TAOK2, MAD2L1BP,
TRAV8-4, ERH, PCF11, ARHGEF17, NUP43, ADGRG7, ABHD1, RCN2, RGS6, RAB3D, HOXC5, IGHE, TNFRSF10B, ST13, NHSL3, ARL14EPL, ZNF267, ADSL, CAAP1, RHOJ, MYL6, NOL9, HES4, LIMS1, RBM14,
CACNA2D3, TRAIP, HMGN4, TRBV9, ENTPD4, KLF3, BRCA1, RWDD1, C22orf46P, NUP88, ATP12A, FKBP15, RAX, MAD2L1, VPS33A, PCNA, MVB12A, GATM, YKT6, HOOK2, BECN1, FUS, SH2D3C, LHX2, ELK4,
LAMTOR2, SLC27A2, CATSPERQ, RB1, DAPL1, VIP, ASXL1, CDK10, ADAMTS9, FPGS, CITED4, ABCB7, PLD2, SUMO3, HDHD2, RNF215, PAICS, BAHD1, TPP2, TMEM69, TPR, LRRN2, ASPSCR1, RRAD, DCUN1D1,
BTBD10, DORIP1, RPL21, CHID1, USP5, IL5, BHLHE23, ADCK5, VXN, ADGRD2, SCUBE2, SPATA6, PARS2, HTD2, DAPK2, CCT2, MIA2, FCHSD2, PDE1C, P3H3, ZNF321P, SNRPA, TMEM232, AKT1S1, MMP19,
NACC1, NCOA5, ITGB3BP, MBNL3, HRAS, C1D, SKIC3, NRP2, RPS6KB1, NCOR1, CEP83, SORCS3, MCUB, TGFBR3, R3HCC1L, IQGAP3, MTX2, NIFK, LUZP2, CP, STEEP1, GPR63, CENPK, NHS, OGT,
ZNF319, PHIP, MYL3, SNX30, ICE1, SCN1B, ESCO1, FRMD4B, LILRB3, TMEM9B, BLOC1S2, VEZT, RBM47, NAAA, RMDN1, TMED10, SYNE1, REL, ZWILCH, ZDHHC18, AP1B1, KXD1, CFAP20, ALDH5A1, NCOA6,
SH3TC1, RABAC1, BBS1, FBLN1, AP2B1, CLK4, PIBF1, TAPT1, ZNF28, DCAF8, UPP2, DEPP1, KRT75, CHMP4B, KLF11, ZSWIM8, ULK1, CCDC150, FOXN4, BCL2L11, SDHD, ANO2, FAF2, YBX2, EMILIN2,
FRMD6, NDUFAF3, ARPC3, MRPS7, WAC, PRICKLE3, CNEP1R1, CCN5, MRPL4, MPI, DNAJC25-GNG10, SLC4A7, WDR11, SLC4A4, LRTOMT, ETV3, AKAP11, TRBV5-1, UFC1, IKZF2, CHRAC1, AK5, TMT1B, PROS1, PICALM,
UBASH3B, TFAM, KCTD7, DPH5, ATG14, THAP1, ZNF217, IL17F, MAGED1, PHTF2, SLC26A7, CPSF4, MZT2A, ICAM1, TLCD4-RWDD3, UACA, AARSD1, AMER3, CAMKK1, CNTN1, PSMB10, SENP5, XAB2, TTC19, MOGAT1,
SENP2, GSTM1, GIGYF1, CSAG1, TSNARE1, DNAAF19, KHDRBS3, ZFP30, GNS, RNF227, CDADC1, ACP2, MAPK6, PDCD5, ZNF790, CD36, COPE, CREB3L2, HSPA5, DNAJC2, SGK2, ARG2, SRP14, MYL12A, EIF3K,
CALCA, TAF1B, ERLN, DEF8, KBTBD4, CLOCK, TMEM106B, LEPR, CDCA2, RPS17, MBLAC1, KCNJ13, UBXN2B, SLC34A1, SPAG8, GAS6, CXCL3, SPAST, LTV1, GLT1D1, COL4A3, EFTUD2, PDIA5, TYW3, RPL36A,
PDAP1, C18orf32, GTPBP4, ATP6V1C1, TRAJ22, ANP32A, HTR1E, FAH, OPLAH, CBLC, NEK7, ACACA, SHFL, AGT, KCNMA1, CUTA, FAM209A, C19orf38, ZNF549, TEX13A, PYDC1, OTX2, H2BC5, LYPD5, HOMEZ,
ZSCAN2, GPR183, KPNA5, IL13, LARP1B, HSP90AA1, EID3, EFNA5, FAM131B, C15orf40, TUSC1, BAG1, EFNA1, TMEM191B, DNAAF6, HTR6, SLIRP-OT1, CFLAR, TARS2, ROGDI, ABLIM1, NUAK1, SLC35A1, KHK, CA4,
ZNF318, PRRG4, MYEF2, GRIN3B, DLX4, PAFAH1B3, SNED1, LRP6, SNX24, HOXD8, IRS1, BLTP2, NEMF, GATD3B, UTP6, ZNF529, EXOC5, QDPR, ESRP2, FZD10, PRDX2, CHST12, KIF18B, OSBPL11, TSLIG2,
TRIM36, EEFSEC, RSBN1L, FOS, PRR7, ANKRD6, ZNF23, TMEM185A, ATF7-NPFF, ZNF7, ZNF488, VANGL2, GFER, ZDHHC12, STIM2, ZNF212, OIP5, TRIM28, CEP78, ADAMTS12, FAM120A, DYNC1LI2, MALSU1, NUDT17, DSN1,
FMNL2, SKP2, CAMK2N1, GPAT3, WDR55, ZNF707, SMIM9, AFG2A, GDF11, CSF3, ADAT1, AMFR, CXCL5, GRM7, NRSN1, DNER, FAM81A, LYPLAL1, WDR59, VGF, COBLL1, ZNHIT6, LYPLA2, INSL6, FOCAD,
MVB12B, MRPL36, PGF, CAMSAP2, EVA1C, FBN2, KLHDC10, THBS1, TNNC1, SRF, TRAPPC11, RNF169, PANX2, CDH9, TRAJ11, DESI2, VMO1, ATG16L2, HS3ST1, FBL, INPP4B, ENC1, MED23, SMIM10, MEA1,
ZNF641, ZNF385D, CYB5A, CYP20A1, TAB3, XKR4, PHF1, TMEFF2, ASRGL1, ZNF133, TTC17, ERLEC1, STX1A, RPL37A, APPL2, CCT4, TCF4, BUD23, NEDD9, SSR3, NFKBIE, UGT8, MIER3, GLUL, AFP,
ZNF773, SYT16, SLC16A7, PCSK5, DOC2B, MPP3, METTL13, FOSB, RPF2, APOBR, TAF9, CELF3, SLC13A3, LBHD1, SASH1, MZT1, NEDD4, CALCRL, MAP6, CRLS1, ACTR1A, F5, NUMA1, MAPKAPK5, RPS6KA5,
PDE3A, CNOT7, RPS3A, PARD6A, SP4, MPDZ, PXK, APIP, EML5, LIPT2, HOMER1, ERBIN, RAP2A, RAD23A, PLIN3, DCAF7, BLOC1S3, XXYLT1, HDAC3, UGDH, FBXO10, EPM2A, MEX3C, ZFTA, CDH22,
SENP8, C4orf33, SERINC4, WDR86, YIPF7, HECTD2, MYH6, IL1R2, PTCH1, CNTNAP1, SH3KBP1, METTL1, MST1, APOE, BTBD9, REXO2, GFPT1, EI24, ZNF189, TRNP1, FAN1, STMND1, MSH6, SLC41A1, GPR75,
RBMXL2, SLC33A1, UBL5, CENPV, CHMP4C, STX10, TMED3, IGHV1-18, EOLA2, CDKN1B, BIRC7, PTP4A3, FOXH1, ZFP91-CNTF, CYTH2, SCGB3A1, RPL38, LAMP1, TRBV13, PLCD3, SOWAHC, DOCK6, CX3CL1, ECEL1, VPS28,
ACER2, BBOF1, POLR2H, CCNY, PINX1, ANAPC10, KCNC4, PELI2, ACVR2A, TMEM160, IL6ST, EFNB3, PAM16, CILP2, DTX3, TOP1, CLPP, SRR, SERINC5, NFS1, SLC6A8, TOM1, METTL23, PJA2, FAM149A,
HHEX, BOLA1, SLC39A1, PCDHB10, CLDN7, CUL9, SLC39A4, SCARB1, PPP1R12C, GPR87, ZNF24, NOL10, TSLIG3B, SCYL2, IGHV7-81, FKBP14, IMPACT, ZC3HAV1, ZFP2, ZBTB6, RSRP1, CTDNEP1, CDK11A, EFCAB12, LDHB,
GRIPAP1, TBCEL, SRSF9, ITGA5, MYO1D, HIF3A, CRYGS, GOLGA2, KCNQ2, FRS3, FBXO27, CATSPERZ, CHKB, BABAM2, SART3, AKR7A2, IFT22, SNX12, IL32, AKAP12, ORC2, MB, PDLIM3, PPT1, FREM2,
ROCK2, NBDY, ZNF311, PRUNE2, UCHL3, CHKB-CPT1B, CDKN2AIP, SDHC, SLC22A3, IRF2BP1, PPP6C, CCNG2, PTRH2, RP9, SPHK1, WNT6, GOLGA7B, FNDC1, NALF2, DEPDC5, FOXJ1, ACADS, HSPA1B, DPY19L3, FHIP1B,
CEP63, CCDC25, KLHL10, TMEM126B, INSYN2B, GPALPP1, SNUPN, CES5A, CH25H, OXR1, SREK1IP1, TBC1D14, AOPEP, LIAS, CIT, PIGA, SLC39A5, HAUS8, FAM222B, EEF1B2, C3orf80, SNRPE, MTIF3, DESI1, SLC30A3,
SMIM36, SOD1, TUBGCP5, DIS3L2, NVL, LIPA, XK, SLC26A8, PARN, PRR23B, ATG5, PRKAR1A, KAZALD1, SDSL, METTL25B, ESPN, HAND1, HEXA, SMCO4, KCNJ2, STYXL1, KLHDC7A, EBF4, HHIPL1, POC1A,
TRAJ6, EIF2S1, MIGA2, BRPF1, ACO1, ISM1, ALDH9A1, ALDH3A1, UBALD2, GPC2, FABP3, ADIPOR2, F3, ZNF682, GAS2, ADAMTS20, DHX8, IFNLR1, PLOD1, GBX1, CPNE7, DPH3, MAP2, NEK3, BCAT1,
VAMP3, QSER1, CASK, MFSD1, SUCLG2, EIF3G, SMCHD1, IRS2, NPY2R, UTP18, CAPZA2, GAB1, CCDC142, CARD19, DOP1A, SPCS3, EPHX4, RPS2, PCDHGB2, RALGDS, WDFY4, RPS6KA1, MYO9B, FAM111B, SAXO6,
DOHH, ATP23, AGRN, IFI35, UBB, ACTL6A, DZANK1, SPARC, ATP2C1, SPNS1, INAVA, TBXA2R, H2BC26, TMCO2, USP11, ZNF778, PIP4K2B, PSMC6, FDX1, TBKBP1, TASP1, RIMS1, KMT5A, WASHC5, SLC26A6,
IDH3B, PGRMC1, AP5B1, ASAP3, ZNF35, GPR42, TTPA, SETD1A, KASH5, MRM2, SAR1B, TRAV9-2, KLHL41, ZNF761, HDAC11, GRK5, SLC35D2, SNX5, PRMT9, DDX10, SOAT1, RAB31, BARHL1, ENSA, SEPTIN7,
SEMA6C, ASPNAT, SLC35G1, TMEM179B, ZNF407, MAVS, WARS2, FBXO7, ZC3H3, GRIK5, MED11, HDGF, RIBC1, PUF60, ZNF513, IL1RN, PTPN13, BLCAP, CTDSPL, HDAC5, PTDSS1, KLHL24, XRCC6, EEF1AKMT3, ANTXR2,
WDR38, DHDDS, GJB2, PIP5K1B, DNAJB13, MRPL51, CALCB, KATNAL1, AKR1D1, CYP2W1, NUTF2, NR1D2, TXNDC12, EIF2AK4, DLC1, TMEM183A, MEGF6, ATXN7, AIMP1, ARMH1, RMI1, SMG7, SLC25A12, PFKP, ANKRD49,
CILP, ZNF449, SLC26A2, GABRA5, SOX21, CCDC13, MTA3, PPP1R9B, MTHFD1, NHLH1, AXIN2, TMEM9, EIF4EBP1, PARD3, PDLIM4, BORA, TICAM1, TUBA4A, RIOX2, RRS1, GRIFIN, NLRP4, NHLRC3, P4HA2, PKD1,
C9orf72, RAD51C, KNSTRN, RWDD3, LENG1, SKIC8, R3HDM1, BAMBI, TMEM245, GALT, CHST13, FYCO1, ZNF260, TRMT10B, YDJC, RPL27, ANKRD63, NAA10, UBXN1, TMED9, PPP1R15A, KAT2B, GAL3ST1, SLC8A2, PRIMPOL,
TRMT1, PFDN2, KY, CDC42BPG, CLGN, REPIN1, USP51, MAMSTR, GPS1, PREX2, IL34, DLD, TP53TG5, LARP7, WDR82, RRM1, CPSF6, SZRD1, CLP1, TAF4, SLC25A32, PREPL, CC2D2B, RESP18, ZNF385C,
RPL6, GPX1, WDFY2, KCNC1, LRMDA, HOMER2, POPDC3, RALGAPA2, TOPBP1, ITGA2, CPLX2, GTF2A2, MYL9, ZNF362, SBDS, SREBF1, AHDC1, SH3GL2, ZNF555, PSMB4, FAM241A, MEF2B, PKM, ZNF350, LIMD2,
PAAF1, KIF1A, RIPK2, SLC16A9, GUCY1B1, TWSG1, TMEM214, CYP2E1, SMARCB1, CPNE5, ZFP62, SDAD1, RMI2, SSC4D, HOXC13, ALLC, NDUFB1, ATAD3B, TGM2, ZNF571, ANPEP, THAP6, CARINH, PSG6, SYNPR,
SIGMAR1, ZNF639, NOP2, NME3, PABPC1L, MBOAT7, RARRES1, ZFP69B, DPYSL4, CCDC61, ORC6, GFI1, SLC46A3, RCC1, ANG, ARF1, RUFY1, GMPPB, TLE6, TNK2, FEZ1, BICDL2, RAI2, NSD2, PPDPF,
ATG3, CDC5L, MISO1, UBE2K, SLC7A6OS, DNAJC10, TSEN2, ZNF233, BAP18, CCNB1IP1, NME1, CCDC125, CDPF1, PGAP2, DUSP9, ZNF41, HBEGF, SPRY2, EGFL7, PDHB, HMGB1, KATNIP, UROS, SRSF11, CDC42SE1,
IGKV6-21, DYNC2I2, SYT8, HMGN3, C9orf40, NLRP6, RTF2, TEX53, EXTL2, BAG3, SUB1, KRR1, SIRT6, ALDH4A1, ZFP36, FBXO31, BIVM, AIG1, GANC, CCSER1, UHMK1, LAPTM4A, NPRL3, CENPBD1P, PSMA4,
COPS4, IGKV6D-21, RNF8, UQCRQ, BBS5, IWS1, COLGALT1, ZBTB33, IPO8, KTN1, ZNF420, POLG, FAXC, TMEM14C, ELMO2, MAP1S, DMWD, PPIL6, TSC2, ARHGEF25, SRARP, ZNF503, TMEM91, MT-CYB, HPS3,
SNX15, ARHGAP12, RGS4, RNMT, TIMP2, POLH, EHD4, PRSS46P, ZNF830, NFIX, SZT2, MAGI2, BICC1, RINL, MBD5, ZNF684, ZNF789, RHBDD2, RASSF5, CCDC106, CTNNBIP1, CD300LG, CD22, KIF20A, SDCCAG8,
CFAP90, SVBP, CISH, GFRA1, SP8, HHIP, OGA, CARD10, TMPO, ANKRD12, SLC35F4, SLC6A17, CARS1, SARAF, GPR161, HOXC10, PFKFB4, KLHL32, AUTS2, ALOX15, ADCY1, DLST, MUTYH, TPD52L2, ACSL6,
HYCC2, PDLIM5, DNAH6, CACNA1A, HAS1, FOXA2, RAD52, GPR155, RSPH4A, PLOD2, KCNK4, PMS1, ACTL8, PTPN21, TBC1D13, C1orf174, CENPL, FANCI, IFIH1, ZNF512B, FHIP2B, TMEM184C, ZNF138, CIART, STX11,
INAFM1, NOL6, KRABD3, EXOC4, MICOS10, FBXO33, SCG2, NEK9, TPCN2, ZNF594, IRF3, CTPS1, THUMPD3, LOXL2, PDLIM2, VPS37A, RING1, CASTOR3P, SLC16A5, API5, JAGN1, SCP2, TOX2, VPS54, KEAP1,
OLA1, ZNF19, GOT2, MGMT, BAK1, ZNF699, CCDC34, ARTN, BCAR1, KDM5C, RPL19, ACO2, NDUFA12, BCAS1, PGBD3, RDM1, GTF2H1, TMEM248, LIN7C, SOAT2, RBCK1, ZNF44, NAPB, MARK4, SMCR8,
RNF141, DPF3, CENPS, SPAG17, ANK1, HERC2, PWWP2A, CSNK2A2, UPF3A, PMEL, MAPK9, ITGB1, PPP1R37, EXOSC9, FMNL3, CDC27, TP53I13, PAX7, COXFA4, PEX19, ZNF547, DOCK3, SLC14A1, ULK4, RSAD2,
PLAAT1, PPRC1, PLOD3, TTBK1, SCAF4, SH2B3, FLOT1, AVPR1B, SMIM7, KCNH5, VTA1, TYW5, TOR1AIP2, PPP3CA, MSI1, GDAP1, CEP44, KRT13, TMPRSS4, LRRC57, ALDH3B1, DEAF1, SLC31A2, ARFGEF3, CDH11,
SOCS3, LRRC3, ACP1, MYL4, OSTF1, PDE4D, SOWAHD, SLC30A7, ZNF474, SELENOV, SEMA4G, SLC2A11, FAF1, TCF7L1, KCNF1, CDON, SPTY2D1, RIC3, ST6GALNAC2, LIMS2, NOP58, JKAMP, ZNF83, MT-ND4L, SLC35B2,
CCDC18, HSF2BP, ELAPOR2, BRMS1, SLC12A6, SRPK2, FSIP1, AKTIP, CCT6B, HMGB2, RNF216, ZNF43, TPPP3, ERO1B, DDX27, CRIP2, CTSB, MISP, FST, SGSM1, HS6ST1, SOD2, AGAP1, ESPNL, SMARCAD1,
DPF1, ELF1, ADHFE1, PRKDC, ASB7, CEP55, PXDC1, BRAP, SEC23IP, RPL26L1, FXYD7, HIP1, DAO, WSCD2, YTHDF3, MBLAC2, CWH43, BBS2, EPHB4, KIF26B, LMF2, ALG1L2, PLA1A, XRCC3, KCTD20,
ABHD17A, ULK2, TEX26, CD274, AP4B1, FANCG, BUD31, NPEPL1, SUN1, TNIP3, PDXK, FBXL9P, PRDM5, PTPRS, DMRT2, GOSR2, FMNL1, PHF19, RELL1, ATP6V0C, GALNT4, DPP3, COLEC12, CDH4, TUT7,
DSE, TICRR, ACP3, MND1, RNF213, RPL35, NXF1, LMBR1L, CPNE3, WNT2B, DGAT2, ELFN1, IPO9, SEMA7A, BCL6B, PARP3, MIX23, MRPL9, TSEN34, MRM3, ETV1, RAP1B, PNKD, SNX1, UBOX5,
SLC2A12, SLC29A2, TRIR, RPL10A, ANKRD18A, RHNO1, NXPH1, GPLD1, SPRYD3, CSNK2A1, AXDND1, BMP8B, SULT2B1, AKAP10, VGLL4, GPR19, PA2G4, MYO1G, CSNK2B, HMGXB3, CRTC2, GNG11, MATN2, SYT5, FHIT,
TEC, DDX43, ARHGAP15, NACAD, PANO1, NFX1, ATP8A2, TNFRSF11B, CHODL, TNRC18, ARHGAP20, KCMF1, WDR37, LRRC43, PITPNM1, ELF3, LRRC9, TPMT, ADGRF2P, UQCC1, PYCR3, SPRY4, LANCL2, MCOLN1, CHCHD2,
C10orf143, WDR1, CHD3, COL28A1, ISL1, PGGT1B, FAM193A, GPR35, FIMP1, RTKN, NUDC, ARHGAP28, TRIM6-TRIM34, EDC3, MCRIP2, ZFPL1, COX5B, NCBP2AS2, ZNF358, ERVK3-1, CYP4V2, NOS1AP, ABTB3, SLC25A24, KCTD14,
TOGARAM2, BRCA2, SIRT5, PRSS27, ZNF2, KIF3C, GSX1, DDIAS, WDSUB1, CC2D1A, STXBP3, H2BC13, DCAF5, TLN1, METRNL, CCDC9, AK4, PLEKHA7, ITGA6, GLCCI1, AUP1, AHI1, STX4, RASL11A, DHX32,
NRCAM, NOA1, PTPN6, ADIPOR1, DENND6B, STAP2, RDH14, TM7SF3, HOPX, HRH1, LOX, UFL1, YWHAB, SV2B, NPC1, TP53INP1, PGAP1, DHRS4, COP1, PPFIA4, PPP1R14B, REXO5, IQSEC3, TYW2, SIX2,
NIPBL, COX5A, ZFP57, SH3D19, TSKU, TWF2, KL, METAP1, AKT1, OPN3, HMGXB4, NKIRAS1, LMLN, AKAP3, HS3ST4, PLAG1, PTPRB, GPRASP3, DGKZ, GGNBP2, TAFA5, RGS1, NCALD, SCD, HSBP1,
SLTM, EIPR1, TRMT61A, PPP2R2A, TRGV5, RAP1GAP, EPB41L5, TSC22D1, RYK, SLC9A8, LRRC8C, SP110, NCBP3, STMN3, HIBADH, HELZ, LIN37, THOC1, SLC17A7, ZNF426, SELENOH, DLG1, NWD2, ZNF445, TMEM219,
MTCH2, DYNLL1, PCNX1, PCBP1, SSPN, FEV, TROAP, PXN, TMEM164, BRF2, SRA1, SPATA13, NDUFA6, SP100, CDK17, CCDC88B, KCTD10, SRCAP, TUBB8, AZI2, PRDM4, VPS13B, KLHL7, ZNF780B, CCDC85B,
ELMO3, POLR3F, OSBP, RGPD8, TUBB6, TRIP13, KRT3, CAVIN2, TRAF3IP3, GJC3, ZNF484, ZNF530, SNAPC2, DST, TEX14, PECR, PRR15L, EWSR1, ROBO2, AGTRAP, DNAJB9, MYL7, RBFOX1, ARID5A, CDK8
